Organism: Mus musculus
Source: Gene Ontology annotations
Aspect: cellular component
Evidence codes: IBA biological aspect of ancestor; IDA direct assay; ISO sequence orthology

Genes annotated directly (8):
- Clic5 (chloride intracellular channel 5): located in, IDA PMID:37952086; ISO
- Grxcr2 (glutaredoxin, cysteine rich 2): is active in, IBA | located in, IDA (part of auditory hair cell) PMID:30380417
- Myo7a (myosin VIIA): located in, IDA PMID:17567809
- Pjvk (pejvakin): located in, IDA (part of auditory hair cell) PMID:28209736
- Ptprq (protein tyrosine phosphatase receptor type Q): located in, IDA PMID:24285636; IDA PMID:37952086
- Rdx (radixin): located in, IDA PMID:24285636; IDA PMID:30159668
- Tprn (taperin): is active in, IBA | located in, IDA PMID:24285636; IDA (part of auditory hair cell) PMID:28209736; IDA PMID:30159668; IDA (part of auditory hair cell) PMID:30380417; 2 more
- Triobp (TRIO and F-actin binding protein): located in, IDA (part of auditory hair cell) PMID:28209736; IDA (part of auditory hair cell) PMID:20510926

GO term: stereocilium base
The tapered base of the stereocilium adjacent to where it joins the hair cell body. This region contains a rootlet comprised of bundled actin filaments which spans the joint and stabilizes the stereocilium.
Identifier: GO:0120044
Synonyms: stereocilium taper
Parent terms: is a cellular anatomical structure; part of stereocilium
